Transcription factor: SOX2 (SRY-box transcription factor 2)
Species: Homo sapiens
Database: ChEA3 tissue library, all tissues
Content: genes co-expressed with the factor in samples of this tissue

Co-expressed genes (300):
FGFBP3, HES1, SOX21, ID4, RGMA, MIR9-1HG, SALL1, FABP7, IRX2, SPON1, LRRN1, HSP90AA1, PTCH1, SALL2, RND2, SEMA6A, VANGL2, EDNRB, RCOR2, CACNG7, DTX4, TTYH1, ZNF532, QKI, RPL41,
TCF7L1, POU3F3, FGFR1, SOX9, FAM181B, SMOC1, FZD3, NTN1, LRIG1, SALL3, RPL9, CADM4, JUN, CSPG5, NPAS3, NLGN4X, HSPE1, HES5, RP4-613B23.5, RPS29, RPS27, CECR2, GDPD2, RPL37A, SEMA5B,
NTRK2, FZD7, ZNF462, MARCKSL1, LIN28A, CACHD1, DCLK2, TYRO3, MEX3A, EFS, TMA7, SFRP2, GAREM2, SOX3, SRGAP3, SULF1, UBL5, DDR1, KCND3, RPL34, SOX1, MLF1, ARMC10, HSPA1A, HIP1,
TSPAN11, ZNF423, LRRC4C, JAM2, PSIP1, NKAIN4, COX7C, NCAN, CBX1, PTMA, RPS19, ADCYAP1R1, SEM1, LRRC4B, TMSB15A, PCGF2, GPM6B, CRB2, ZIC5, ZSCAN18, GLI2, MSI2, COXFA4, MT-ATP8, TRIM71,
SMO, ATP1B2, POU3F4, ILDR2, NLGN2, WSCD1, AUTS2, VRTN, WASF3, ERH, H3-3A, MAP3K19, TCEAL9, SP8, NR2F1, CHCHD3, CNTFR, ARL3, RPL35A, SPARCL1, ZFP36L1, KNOP1, NCALD, CFAP210, IGF2BP3,
POU3F2, H4C3, CKS2, ALDH7A1, DHFR, IGDCC3, BEX3, ZNF677, RPL31, RPS20, HERC2P5, METRN, HERC2P8, NES, FAT3, ABAT, DYNLT2B, SCRG1, CDO1, GOLM1, PPIG, SLIT1, KLHL23, ZNF428, CSRP2,
GJC1, RFX4, CTBP2, HMGB3, RPL13A, SYT11, FGFR2, PLEKHG4B, KIF1B, FOXB1, ANOS1, BOC, BCAN, TDRP, EFNB3, SHISA3, SMARCC1, TRIM24, CTNND2, AL354828.2, RPL17, HMGN2P4, SNRPF, SPC25, ZNF219,
KHDRBS1, PTPRD, GTF2IP1, SEPHS1, NSUN5P2, LRRC4, RPL36A, RPS14, SLC7A3, SNURF, SORCS1, USP44, PATZ1, ARNT2, SDK2, FABP5, IGF2BP2, LARP7, FZD2, RPL6, GPM6A, TMEM98, KLHDC8A, SLC6A11, DIPK1C,
CENPV, TEAD2, RFX3, CCDC74B, GLI3, GULP1, RPL37, RPL36, RPS27L, MORN5, FAM110D, PYGO1, DNALI1, IL17RD, MYEF2, ATP5MJ, PODXL, LRRIQ1, RPLP1, PMP2, DIPK2A, IGFBP2, MGC2752, PTN, RPL21,
ANKRD36BP1, GPC4, FAM221A, PHLPP1, TMEM258, COL9A1, FIGN, NLGN3, RANBP3L, SCN1A, RPS24, POU2F1, EN2, DRAXIN, ANKRD6, RP1-296G17.3, OR7E94P, STOX2, ZNF726, SULT1C2, EPHB2, SNCAIP, ARHGEF26, CDH20, RP11-196G11.1,
CYP2S1, MN1, NASP, SNRPD1, MAGED4B, RP11-123M21.2, OTX2, CHD7, POU5F1B, SELENOW, NUCKS1, CNPY1, HMGB1P39, RAX, FAM133B, NDUFB4, TSPAN18, RPS15AP38, DNAJB4, IGF2BP1, AIF1L, HEY1, ABI2, RHOQP2, CRISPLD1,
LIPG, RPL30, MDK, PPP2CB, CENPK, GREB1L, ROMO1, CBX2, DYNLT5, PCDHGC3, GRIK4, ATP5MC2, CNMD, NBEAL1, ARMC3, RPL11, UPF3AP2, LRP4, KLF2P2, MTA3, RP11-331G2.6, PIMREG, RP1-152L7.8, ATP5MF, UQCR10
